# Cir1

Organism: Mus musculus
Source: miEAA, miRTarBase mature

microRNAs (2):
- mmu-miR-568
- mmu-miR-1306-5p
